Disease: congenital myopathy 16
Species: Homo sapiens
Database: Rat Genome Database disease ontology annotations
Description: A congenital myopathy that is characterized by onset of hypotonia and tremor in infancy and that has material basis in heterozygous mutation in the MYBPC1 gene on chromosome 12q23. Patients have mildly delayed walking, unsteady gait, proximal muscle weakness, and a high-frequency tremor of the limbs.
Identifier: DOID:0081348
Synonyms: CMYO16; CMYP16; Congenital Myopathy with Tremor; myogenic tremor; MYOTREM
Parent terms: is a autosomal dominant disease; is a congenital myopathy; is a Tremor
Evidence codes: IAGP association of genotype and phenotype; ISS sequence or structural similarity

Genes annotated directly (1):
- MYBPC1 (myosin binding protein C1): IAGP from ClinVar; IAGP from OMIM; IAGP from ClinVar PMID:18414213; 3 more
